Rare Diseases GeneRIF Gene Lists
Organism: Homo sapiens
Source: Enrichr
Each entry lists genes associated with a disease.

FBXW4, ZEB2, MECOM, ATP1A3, SHANK3 (Gurrieri syndrome)
AKT1, ATM, TP53BP1, POLG, MRE11, TP53 (Harding ataxia)
ACE2, SLC6A19, SLC6A9, CLTRN, SLC1A4, SLC1A5, SLC6A5 (Hartnup disease)
PROC, LGI1, CNTNAP2, IL10, S1PR1, HCRT, AQP4 (Hashimoto's encephalitis)
SATB2, PERP, HNRNPAB, FGFR2, CKAP4, TP63 (Hay-Wells syndrome)
SELP, HBB, TNFSF14, MTHFR, F2, F5, VEGFA (Hemoglobin C disease)
GPC1, UQCC1, BIRC5, IGF2BP1, NR0B2, TP53 (Hepatocellular carcinoma (fibrolamellar variant))
FECH, HMBS, UROD, CPOX, PPOX, ABCG2 (Hepatoerythropoietic porphyria)
PFKM, ATP6AP2, MLXIPL, AGA, ALDOB, FBP1, AGT (Hereditary fructose intolerance)
SEPTIN9, SEPTIN11, RTKN, SPHK1, TIMP2, GARS1, SEPTIN4, CYGB (Hereditary neuralgic amyotrophy)
SH3TC2, ITGB4, PMP22, LITAF, ITGA6 (Hereditary neuropathy with liability to pressure palsy)
OCA2, LETM1, MITF, TACC3, SOX10, PAX3, FGFR3 (Heterochromia iridis)
SLC22A5, BTD, HLCS, SLC19A3, SLC5A6 (Holocarboxylase synthetase deficiency)
DKC1, TERT, TINF2, TERF1, TERF2, RTEL1 (Hoyeraal Hreidarsson syndrome)
DKC1, TERT, TERC, TINF2, TERF1, TERF2, RTEL1 (Hoyeraal syndrome)
COL4A1, NDE1, ARX, FLVCR2, SERPINH1, PLAT, TUBA1A, CEP55 (Hydranencephaly)
GLRA1, GLRB, GPHN, SLC6A5, TSEN54 (Hyperekplexia hereditary)
GCNT2, HFE, HAMP, SLC40A1, FTL, ACO1 (Hyperferritinemia cataract syndrome)
MVK, IL1B, MEFV, XIAP, HMGCR, CASP1, TNFRSF1A (Hyperimmunoglobulinemia D syndrome (HIDS))
GLUD1, KCNJ11, ABCC8, PAX8, HNF4A, TP53, GCK (Hyperinsulinemic hypoglycemia familial 2)
KCNE3, CACNA1S, KCNJ18, SCN4A, CLCN1 (Hyperkalemic periodic paralysis)
OAT, SLC25A2, GAMT, SLC6A8, GATM, SLC25A29, SLC25A15 (Hyperornithinemia)
GALNT13, GALNT8, GALNT12, GALNT3, FGF23 (Hyperostosis-hyperphosphatemia syndrome)
ABCA1, TERT, APOA1, ANGPTL3, APOE, LCAT, LIPC, ABCD1 (Hypoalphalipoproteinemia primary)
NPPC, STAT1, PLCG1, SHOX, FGFR3, FGFR2 (Hypochondroplasia)
EDA, WNT10A, TBX22, IKBKG, LGR5, EDAR (Hypodontia X-linked)
EVC, EDA, WNT10A, MSX1, EVC2, CKAP4, TP63 (Hypodontia dysplasia of nails)
CLDN16, FXYD2, CLDN19, HNF1B, TRPM6, PCBD1 (Hypomagnesemia primary)
ALPP, BGLAP, ALPL, SPP1, FGF23, PHEX (Hypophosphatasia)
LPAR6, CDSN, RPL21, LIPH, HR, SNRPE, APCDD1, KRT74 (Hypotrichosis simplex)
TLR2, MYD88, IRAK2, IRAK4, IKBKG, TLR4 (IRAK4 deficiency)
MBTPS2, FLG, GJB2, ST14, SNAP29 (Ichthyosis follicular)
TGM1, SLC27A1, NIPAL4, SLC27A4, CD36 (Ichthyosis prematurity syndrome)
FLG, CAPN12, CDSN, ST14, LIPH, PRSS8 (Ichthyosis with hypotrichosis autosomal recessive)
MUC1, CCL21, IL13, IL25, SPP1, CCR7, CCL19, CCL17 (Idiopathic acute eosinophilic pneumonia)
SCGB1A1, CCL21, IL25, SPP1, CCR7, CCL19 (Idiopathic eosinophilic chronic pneumopathy)
PRKN, KCNK9, HLA-DQB1, SLC2A10, TRIB2, HCRT, HLA-DRB1 (Idiopathic hypersomnia)
AICDA, TNFRSF13C, TNFRSF13B, SH2D1A, CD19, BTK, CD40LG, ICOS (Immunodeficiency with hyper IgM type 5)
MYH2, VCP, HNRNPA2B1, DNAJB6, NF1 (Inclusion body myopathy 3)
KIF5A, GCSH, INVS, BRAT1, KCNQ2 (Infantile apnea)
